primary ciliary dyskinesia 42
Mus musculus, Alliance of Genome Resources disease annotations

A primary ciliary dyskinesia characterized by severe reduction or absence of multiple motile cilia in respiratory epithelia, onset of respiratory insufficiency soon after birth, recurrent upper and lower respiratory infections, and absence of laterality defects that has material basis in homozygous or compound heterozygous mutation in the MCIDAS gene on chromosome 5q11.2.

Identifier: DOID:0111855
Synonyms: CILD42; MCIDAS-RELATED CONDITION; primary ciliary dyskinesia 42 without situs inversus
Parent terms: is a autosomal recessive disease; is a primary ciliary dyskinesia
Evidence codes: IEA electronic annotation

Associated genes (1):
- Mcidas (multiciliate differentiation and DNA synthesis associated cell cycle protein): implicated via orthology, IEA based on MCIDAS (Hsa)
